GO term: cell-abiotic substrate adhesion
Species: Candida albicans SC5314
Database: Gene Ontology annotations
Description: The attachment of a cell to an underlying abiotic (non-living) substrate via adhesion molecules.
Identifier: GO:0036164
Parent terms: is a cell-substrate adhesion
Aspect: biological process
Evidence codes: IMP mutant phenotype

Genes annotated directly (13):
- CAALFM_C602420WA (phosphatidylglycerol phospholipase): acts upstream of or within, IMP PMID:23572557
- CYR1 (adenylate cyclase): acts upstream of or within, IMP PMID:21829325
- CAALFM_C302870CA (uncharacterized protein): acts upstream of or within, IMP PMID:23572557
- RHR2 (glycerol-1-phosphatase): acts upstream of or within, IMP PMID:23572557
- BCR1 (transcription factor BCR1): acts upstream of or within, IMP PMID:23572557
- NPT1 (nicotinate phosphoribosyltransferase): acts upstream of or within, IMP PMID:23572557
- RAS1 (Ras family GTPase): acts upstream of or within, IMP PMID:21829325
- TPK2 (cAMP-dependent protein kinase catalytic subunit): acts upstream of or within, IMP PMID:21829325
- GPD1 (glycerol-3-phosphate dehydrogenase (NAD(+))): acts upstream of or within, IMP PMID:23572557
- CAALFM_C407140WA (uncharacterized protein): acts upstream of or within, IMP PMID:23572557
- CAALFM_C402260CA (putative methyltransferase): acts upstream of or within, IMP PMID:23572557
- AAH1 (adenine deaminase): acts upstream of or within, IMP PMID:23572557
- PDE2 (3',5'-cyclic-nucleotide phosphodiesterase): acts upstream of or within, IMP PMID:21829325
